Set: abnormality of the achilles tendon
Species: Homo sapiens
Database: Harmonizome dataset HPO Gene-Disease Associations
Description: An abnormality of the Achilles tendon. (Human Phenotype Ontology, HP_0005109)
Link: http://compbio.charite.de/hpoweb/showterm?id=HP:0005109
Set type: phenotype
Association: gene-phenotype associations by mapping disease genes to disease phenotypes
Measurement: association by data aggregation

Genes (13):
- MYOT (myotilin)
- GJB1 (gap junction protein beta 1)
- FKRP (fukutin related protein)
- BICD2 (BICD cargo adaptor 2)
- ALS2 (alsin Rho guanine nucleotide exchange factor ALS2)
- ABHD12 (abhydrolase domain containing 12, lysophospholipase)
- NSUN2 (NOP2/Sun RNA methyltransferase 2)
- EMD (emerin)
- COL6A2 (collagen type VI alpha 2 chain)
- HGD (homogentisate 1,2-dioxygenase)
- LMNA (lamin A/C)
- HRAS (HRas proto-oncogene, GTPase)
- LARGE1 (LARGE xylosyl- and glucuronyltransferase 1)
